microRNA set: RRAGD
Species: Homo sapiens
Database: miEAA, miRTarBase mature

microRNAs (58):
- hsa-let-7c-3p
- hsa-miR-106a-5p
- hsa-miR-106b-5p
- hsa-miR-1229-3p
- hsa-miR-1253
- hsa-miR-130a-3p
- hsa-miR-130b-3p
- hsa-miR-1343-3p
- hsa-miR-1468-3p
- hsa-miR-17-5p
- hsa-miR-19a-3p
- hsa-miR-19b-3p
- hsa-miR-20a-5p
- hsa-miR-20b-5p
- hsa-miR-221-5p
- hsa-miR-23b-3p
- hsa-miR-301a-3p
- hsa-miR-301b-3p
- hsa-miR-30b-5p
- hsa-miR-3163
- hsa-miR-335-5p
- hsa-miR-340-5p
- hsa-miR-342-3p
- hsa-miR-34a-5p
- hsa-miR-34c-5p
- hsa-miR-3666
- hsa-miR-377-5p
- hsa-miR-4277
- hsa-miR-4295
- hsa-miR-4311
- hsa-miR-4423-5p
- hsa-miR-449a
- hsa-miR-449b-5p
- hsa-miR-454-3p
- hsa-miR-484
- hsa-miR-494-3p
- hsa-miR-519a-3p
- hsa-miR-519b-3p
- hsa-miR-519c-3p
- hsa-miR-519d-3p
- hsa-miR-526b-3p
- hsa-miR-548aj-5p
- hsa-miR-548au-3p
- hsa-miR-548aw
- hsa-miR-548az-5p
- hsa-miR-548f-5p
- hsa-miR-548g-5p
- hsa-miR-548t-5p
- hsa-miR-548x-5p
- hsa-miR-5693
- hsa-miR-6501-5p
- hsa-miR-6783-3p
- hsa-miR-6789-3p
- hsa-miR-6868-5p
- hsa-miR-744-3p
- hsa-miR-7849-3p
- hsa-miR-8073
- hsa-miR-93-5p
